Organism: Homo sapiens
Source: Alliance of Genome Resources disease annotations
Evidence codes: IEP expression pattern

Associated genes (1):
- PTCH1 (patched 1): marker, IEP PMID:23001130

Disease: nasopharyngitis
A nasopharyngeal disease which involves inflammation of the nasal passages and upper part of the pharynx.
Identifier: DOID:10460
Synonyms: chronic nasopharyngitis; nasopharyngitides
Parent terms: is a pharyngitis; is a nasopharyngeal disease
